# mitophagy

Organism: Aspergillus nidulans FGSC A4
Source: Gene Ontology annotations
Aspect: biological process
Evidence codes: IBA biological aspect of ancestor; IEA electronic annotation

The selective autophagy process in which a mitochondrion is degraded by macroautophagy.

Genes annotated directly (2):
- ANIA_04779 (NIPSNAP family protein): involved in, IBA; IEA
- atg1 (serine/threonine protein kinase ATG1): involved in, IBA; IEA

Genes annotated directly: involved in, IBA (10):
atg17, atg7, atg9, atg13, atg8, snx4, ANIA_10728, ANIA_10213, atg4, atg5

Genes annotated directly: involved in, IEA (5):
- phb1 (prohibitin subunit PHB1)
- ANIA_08874 (dynamin-related GTPase DNM1)
- ANIA_02273 (DUF1770 domain-containing protein)
- ANIA_01133 (Bax inhibitor-1 family protein)
- ANIA_06073 (prohibitin subunit PHB2)

Identifier: GO:0000423
Synonyms: macromitophagy
Parent terms: is a autophagy of mitochondrion; is a macroautophagy
